# Embryonic Lethality Between Implantation And Somite Formation, Incomplete Penetrance MP:0011106

Organism: Mus musculus
Source: Enrichr library MGI Mammalian Phenotype Level 4 2024
Set type: genes associated with a phenotype
Resource: http://www.informatics.jax.org/

Genes (22):
Smad4, Nelfb, Nfe2l1, Wdr1, Nr5a2, Fgfr1, Slc40a1, Gapdh, Dad1, Gdf3, Lig3, Rangap1, Rai1, Tfap2c, Nf2, Amot, Egfr, Rab6a, Dsg2, Hif1a, Cdk2ap1, Apc
